# follicular thyroid carcinoma

Organism: Xenopus laevis
Source: Alliance of Genome Resources disease annotations
Evidence codes: IEA electronic annotation

A differentiated thyroid gland carcinoma that has material basis in follicular cells.

Associated genes (1):
- nras.L (neuroblastoma RAS viral (v-ras) oncogene homolog L homeolog): implicated via orthology, IEA based on NRAS (Hsa)

Further genes annotated to more specific terms (3):
- cbx7.L (chromobox 7 L homeolog)
- cbx7.S (chromobox 7 S homeolog)
- ndufa13.L (NADH:ubiquinone oxidoreductase subunit A13 L homeolog)

Identifier: DOID:3962
Synonyms: follicular adenocarcinoma; follicular adenocarcinomas; follicular adenocarcinoma, well differentiated; follicular carcinoma; follicular carcinoma of the thyroid gland; follicular thyroid carcinomas
Parent terms: is a differentiated high-grade thyroid carcinoma
Child terms with annotated genes: oncocytic carcinoma of the thyroid (3)
